# acetoacetate-CoA ligase activity

Organism: Xenopus laevis
Source: Gene Ontology annotations
Aspect: molecular function
Evidence codes: IEA electronic annotation

Catalysis of the reaction: acetoacetate + ATP + CoA = acetoacetyl-CoA + AMP + diphosphate + H+.

Genes annotated directly (2):
- aacs.L (acetoacetyl-CoA synthetase L homeolog): enables, IEA
- aacs.S (acetoacetyl-CoA synthetase S homeolog): enables, IEA

Identifier: GO:0030729
Synonyms: acetoacetyl-CoA synthetase activity
Parent terms: is a CoA-ligase activity
